Organism: Homo sapiens
Source: miEAA, miRBase Seed family mature

microRNAs (1):
hsa-miR-3163

microRNA set: AUAAAAU
